GO term: histone deacetylase activity
Species: Saccharomyces cerevisiae S288C
Database: Gene Ontology annotations
Description: Removal of an acetyl group from a lysine residue in a histone.
Identifier: GO:0004407
Synonyms: histone deacetylase activity (NAD-independent)
Parent terms: is a protein lysine deacetylase activity; is a histone modifying activity
Child terms with annotated genes: histone deacetylase activity, NAD-dependent (5); histone H3K deacetylase activity (2); histone H4K deacetylase activity (3); histone deacetylase activity, hydrolytic mechanism (5)
Aspect: molecular function
Evidence codes: IBA biological aspect of ancestor; IDA direct assay; IEA electronic annotation; IMP mutant phenotype; NAS non-traceable author statement

Genes annotated directly (9):
- HDA1 (histone deacetylase HDA1): contributes to, IDA PMID:19573535
- HDA2 (Hda2p): contributes to, IDA PMID:19573535
- HDA3 (Hda3p): contributes to, IDA PMID:19573535
- HOS1 (histone deacetylase): enables, IBA
- HOS2 (histone deacetylase HOS2): enables, IDA PMID:11711434; IEA; IBA
- HOS3 (histone deacetylase): enables, IDA PMID:10535926; IBA
- RPD3 (histone deacetylase RPD3): enables, IDA PMID:12110674; IMP PMID:12110674; IMP PMID:8962081; IMP PMID:9512514; 3 more
- RXT2 (Rxt2p): contributes to, IMP PMID:16275642
- SDS3 (Sds3p): contributes to, IMP PMID:11024051

Complexes and other annotated entities (7):
- HDA1 histone deacetylase complex: enables, IDA PMID:11287668
- RPD3L histone deacetylase complex: enables, NAS PMID:37244892
- RPD3S histone deacetylase complex: enables, NAS PMID:9512514
- SET3C histone deacetylase complex: enables, IDA PMID:11711434
- Sir2-3-4 silent chromatin complex: enables, NAS PMID:15282295
- SNT2C histone deacetylase complex: enables, NAS PMID:23878396
- SUM1-RFM1-HST1 histone deacetylase complex: enables, NAS PMID:18990212

Further genes annotated to more specific terms (5):
- HST4 (NAD-dependent histone deacetylase HST4)
- HST1 (histone deacetylase HST1)
- HST2 (histone deacetylase HST2)
- HST3 (NAD-dependent histone deacetylase HST3)
- SIR2 (NAD-dependent histone deacetylase SIR2)
